GOMF_RNA_POLYMERASE_BINDING
Mus musculus, MSigDB 2026.2.Mm, GO molecular function

RNA polymerase binding

Exact source: GO:0070063

Members (90):
- Ago1 (argonaute RISC catalytic subunit 1)
- Ago2 (argonaute RISC catalytic subunit 2)
- Ahr (aryl-hydrocarbon receptor)
- Anp32b (acidic nuclear phosphoprotein 32 family member B)
- Ar (androgen receptor)
- Bin1 (bridging integrator 1)
- Brca1 (breast cancer 1, early onset)
- Brd4 (bromodomain containing 4)
- Ccar2 (cell cycle activator and apoptosis regulator 2)
- Ccnt1 (cyclin T1)
- Ccnt2 (cyclin T2)
- Cdc73 (cell division cycle 73, Paf1/RNA polymerase II complex component)
- Crebbp (CREB binding protein)
- Ctdp1 (CTD phosphatase subunit 1)
- Ctr9 (CTR9 homolog, Paf1/RNA polymerase II complex component)
- Dhx9 (DExH-box helicase 9)
- Drap1 (DR1 associated protein 1)
- Edf1 (endothelial differentiation-related factor 1)
- Elof1 (ELF1 homolog, elongation factor 1)
- Elp2 (elongator acetyltransferase complex subunit 2)
- Erbb2 (erb-b2 receptor tyrosine kinase 2)
- Ercc1 (excision repair cross-complementing rodent repair deficiency, complementation group 1)
- Ercc4 (excision repair cross-complementing rodent repair deficiency, complementation group 4)
- Ercc5 (excision repair cross-complementing rodent repair deficiency, complementation group 5)
- Ercc6 (excision repair cross-complementing rodent repair deficiency, complementation group 6)
- Esr1 (estrogen receptor 1 (alpha))
- Esrrb (estrogen related receptor, beta)
- Fbl (fibrillarin)
- Foxf2 (forkhead box F2)
- Gpn1 (GPN-loop GTPase 1)
- Gsg1 (germ cell associated 1)
- Gtf2a1 (general transcription factor II A, 1)
- Gtf2a2 (general transcription factor II A, 2)
- Gtf2b (general transcription factor IIB)
- Gtf2e2 (general transcription factor II E, polypeptide 2 (beta subunit))
- Gtf2f1 (general transcription factor IIF, polypeptide 1)
- Hnrnpu (heterogeneous nuclear ribonucleoprotein U)
- Leo1 (Leo1, Paf1/RNA polymerase II complex component)
- Maf1 (MAF1 homolog, negative regulator of RNA polymerase III)
- Myzap (myocardial zonula adherens protein)
- Ncoa3 (nuclear receptor coactivator 3)
- Nedd4 (neural precursor cell expressed, developmentally down-regulated 4)
- Nolc1 (nucleolar and coiled-body phosphoprotein 1)
- Nop58 (NOP58 ribonucleoprotein)
- Pabpn1 (poly(A) binding protein, nuclear 1)
- Paf1 (Paf1, RNA polymerase II complex component)
- Pcf11 (PCF11 cleavage and polyadenylation factor subunit)
- Pcif1 (phosphorylated CTD interacting factor 1)
- Per2 (period circadian clock 2)
- Phrf1 (PHD and ring finger domains 1)
- Pkn2 (protein kinase N2)
- Polr2m (polymerase (RNA) II (DNA directed) polypeptide M)
- Ppib (peptidylprolyl isomerase B)
- Recql5 (RecQ protein-like 5)
- Rpap2 (RNA polymerase II associated protein 2)
- Rprd1a (regulation of nuclear pre-mRNA domain containing 1A)
- Rprd1b (regulation of nuclear pre-mRNA domain containing 1B)
- Rprd2 (regulation of nuclear pre-mRNA domain containing 2)
- Rrn3 (RRN3 RNA polymerase I transcription factor homolog (yeast))
- Rtf1 (RTF1, Paf1/RNA polymerase II complex component)
- Rtraf (RNA transcription, translation and transport factor)
- Ruvbl1 (RuvB-like AAA ATPase 1)
- Ruvbl2 (RuvB-like AAA ATPase 2)
- Scaf1 (SR-related CTD-associated factor 1)
- Scaf4 (SR-related CTD-associated factor 4)
- Scaf8 (SR-related CTD-associated factor 8)
- Smyd2 (SET and MYND domain containing 2)
- Smyd3 (SET and MYND domain containing 3)
- Spty2d1 (SPT2 chromatin protein domain containing 1)
- Stk19
- Stom (stomatin)
- Supt4a (SPT4A, DSIF elongation factor subunit)
- Supt4b (SPT4B, DSIF elongation factor subunit)
- Taf1 (TATA-box binding protein associated factor 1)
- Taf10 (TATA-box binding protein associated factor 10)
- Taf7 (TATA-box binding protein associated factor 7)
- Tbp (TATA box binding protein)
- Tcerg1 (transcription elongation regulator 1 (CA150))
- Tcerg1l (transcription elongation regulator 1-like)
- Tcf4 (transcription factor 4)
- Trp53 (transformation related protein 53)
- Uri1 (URI1, prefoldin-like chaperone)
- Uvssa (UV stimulated scaffold protein A)
- Wac (WW domain containing adaptor with coiled-coil)
- Wdhd1 (WD repeat and HMG-box DNA binding protein 1)
- Wdr43 (WD repeat domain 43)
- Ythdc2 (YTH domain containing 2)
- Zfp326 (zinc finger protein 326)
- Zfp36 (zinc finger protein 36)
- Znhit6 (zinc finger, HIT type 6)
